GO term: regulation of neuronal synaptic plasticity
Species: Caenorhabditis elegans
Database: Gene Ontology annotations
Description: A process that modulates neuronal synaptic plasticity, the ability of neuronal synapses to change as circumstances require. They may alter function, such as increasing or decreasing their sensitivity, or they may increase or decrease in actual numbers.
Identifier: GO:0048168
Parent terms: is a regulation of synaptic plasticity
Child terms with annotated genes: regulation of long-term neuronal synaptic plasticity (1)
Aspect: biological process
Evidence codes: IBA biological aspect of ancestor

Genes annotated directly (1):
- unc-43 (Calcium/calmodulin-dependent protein kinase II association-domain domain-containing protein;Calcium/calmodulin-dependent protein kinase type II): involved in, IBA

Further genes annotated to more specific terms (1):
- dgk-3 (putative diacylglycerol kinase 3)
